RICL
Caenorhabditis elegans, Alliance of Genome Resources curated wild-type expression

Ring interneuron

Identifier: WBbt:0003941
Parent terms: is a lateral ganglion left neuron; is a head neuron; is a RIC

Genes expressed here (55):
- flp-7 (TPMQRSSMVRF-amide 2): (Nematoda Life Stage, in situ reporter) PMID:15236235; (Nematoda Life Stage, in situ reporter) PMID:33378642
- rig-6 (Contactin rig-6): (Nematoda Life Stage, in situ reporter) PMID:19341471
- inx-19 (Innexin-19): (Nematoda Life Stage, in situ reporter) PMID:17512411; (Nematoda Life Stage, in situ reporter) PMID:23093425
- top-1 (DNA topoisomerase 1): (Nematoda Life Stage, in situ reporter) PMID:22452997
- unc-62 (Homeobox protein unc-62): (L4 larva Ce, in situ reporter) PMID:32814896
- lgc-56 (Ligand-Gated ion Channel;Ligand-gated ion channel 50): (Nematoda Life Stage, in situ reporter) PMID:33378642
- ceh-44 (Homeobox protein cut-like ceh-44): (L4 larva Ce, expression assay) PMID:32814896
- ntc-1 (Nematocin): (Nematoda Life Stage, in situ reporter) PMID:23112335
- cat-1 (Major facilitator superfamily (MFS) profile domain-containing protein): (Nematoda Life Stage, immunohistochemistry) PMID:9870940
- ceh-21 (Homeobox protein ceh-21): (L4 larva Ce, in situ reporter) PMID:32814896
- mod-1 (Serotonin-gated chloride channel mod-1): (Nematoda Life Stage, in situ reporter) PMID:22491324
- ceh-88 (Homeobox domain-containing protein): (L4 larva Ce, in situ reporter) PMID:32814896
- ceh-18 (Homeobox protein ceh-18;POU domain protein): (L4 larva Ce, in situ reporter) PMID:32814896
- ceh-30 (Homeobox protein ceh-30): (L4 larva Ce, in situ reporter) PMID:32814896
- glr-4 (GLutamate Receptor family (AMPA)): (Nematoda Life Stage, in situ reporter) PMID:33378642
- rig-1 (neuRonal IGCAM): (Nematoda Life Stage, in situ reporter) PMID:19341471
- ceh-74 (Homeobox domain-containing protein): (L4 larva Ce, in situ reporter) PMID:32814896
- crtc-1 (CREB-regulated transcription coactivator 1 homolog): (Nematoda Life Stage, in situ reporter) PMID:25723162
- fax-1 (Nuclear hormone receptor family member fax-1): (Nematoda Life Stage, immunohistochemistry) PMID:16183052; (Nematoda Life Stage, in situ reporter) PMID:10648229
- ceh-100 (Homeobox domain-containing protein): (L4 larva Ce, expression assay) PMID:32814896
- lin-41 (Protein lin-41): (Nematoda Life Stage, expression assay) PMID:35622497
- hlh-2 (Helix-loop-helix protein hlh-2): (Nematoda Life Stage, immunohistochemistry) PMID:9187144
- che-7 (Innexin): (Nematoda Life Stage, in situ reporter) PMID:19621339
- exc-7 (RRM domain-containing protein): (newly molted young adult hermaphrodite Ce, expression assay) PMID:32550450
- cam-1 (Tyrosine-protein kinase receptor cam-1): (Nematoda Life Stage, in situ reporter) PMID:10556063
- ntr-1 (G-protein coupled receptors family 1 profile domain-containing protein;Nematocin receptor 1): (Nematoda Life Stage, in situ reporter) PMID:23112335
- ser-2 (G-protein coupled receptors family 1 profile domain-containing protein;Tyramine receptor Ser-2): (Nematoda Life Stage, in situ reporter) PMID:15569254; (Nematoda Life Stage, in situ reporter) PMID:14568548
- ceh-39 (Homeobox protein ceh-39): (L4 larva Ce, in situ reporter) PMID:32814896
- ceh-58 (Homeobox domain-containing protein): (L4 larva Ce, expression assay) PMID:32814896
- nlp-7 (Neuropeptide-like protein 7): (Nematoda Life Stage, in situ reporter) PMID:19875417
- flp-22 (SPSAKWMRF-amide 3): (Nematoda Life Stage, in situ reporter) PMID:15236235
- tbh-1 (Tyramine beta-hydroxylase): (L1 larva Ce, in situ reporter) PMID:34836956; (adult Ce, in situ reporter) PMID:34836956; 5 more
- ser-1 (G-protein coupled receptors family 1 profile domain-containing protein): (Nematoda Life Stage, in situ reporter) PMID:17443782
- glr-5 (GLutamate Receptor family (AMPA)): (Nematoda Life Stage, in situ reporter) PMID:11222641
- unc-7 (Innexin;Innexin unc-7): (Nematoda Life Stage, in situ reporter) PMID:19621339
- madd-4 (Protein madd-4): (Nematoda Life Stage, in situ reporter) PMID:22014523
- ceh-41 (Homeobox domain-containing protein): (L4 larva Ce, in situ reporter) PMID:32814896
- nlp-57 (Neuropeptide-Like Protein): (Nematoda Life Stage, in situ reporter) PMID:19875417
- mgl-3 (G-protein coupled receptors family 3 profile domain-containing protein): (Nematoda Life Stage, in situ reporter) PMID:18680713; (Nematoda Life Stage, in situ reporter) PMID:33378642
- ceh-38 (Homeobox protein ceh-38;One cut domain family member): (L4 larva Ce, in situ reporter) PMID:32814896
- ceh-82 (Homeobox domain-containing protein): (L4 larva Ce, in situ reporter) PMID:32814896
- ser-6 (G-protein coupled receptors family 1 profile domain-containing protein): (Nematoda Life Stage, in situ reporter) PMID:24446241
- flp-32 (FMRF-Like Peptide): (Nematoda Life Stage, in situ reporter) PMID:33378642
- unc-9 (Innexin;Innexin unc-9): (Nematoda Life Stage, in situ reporter) PMID:19621339
- ceh-48 (One cut domain family member): (L4 larva Ce, in situ reporter) PMID:32814896
- lin-11 (Protein lin-11): (L4 larva Ce, expression assay) PMID:32814896; (Nematoda Life Stage, in situ reporter) PMID:9482795; 4 more
- cylc-2 (Lipoprotein): (Nematoda Life Stage, in situ reporter) PMID:19875417
- wrk-1 (Ig-like domain-containing protein): (Nematoda Life Stage, in situ reporter) PMID:19341471
- zag-1 (Zinc finger E-box-binding homeobox protein zag-1): (L4 larva Ce, in situ reporter) PMID:32814896
- ncr-1 (NPC intracellular cholesterol transporter 1 homolog 1): (Nematoda Life Stage, in situ reporter) PMID:15509773
- mbr-1 (Mblk-1-related factor 1): (Nematoda Life Stage, in situ reporter) PMID:33378642; (Nematoda Life Stage, in situ reporter) PMID:16139210
- ceh-89 (Homeodomain-only protein): (L4 larva Ce, expression assay) PMID:32814896
- tdc-1 (Tyrosine decarboxylase): (Nematoda Life Stage, in situ reporter) PMID:25594177; (Nematoda Life Stage, immunohistochemistry) PMID:15848803
- dkf-2 (Serine/threonine-protein kinase dkf-2): (Nematoda Life Stage, in situ reporter) PMID:19671928
- dop-3 (Dopamine receptor 3): (Nematoda Life Stage, in situ reporter) PMID:19609300
